Organism: Homo sapiens
Source: miEAA, miRPathDB GO Molecular function mature

microRNAs (19):
hsa-let-7c-3p hsa-miR-139-5p hsa-miR-152-3p hsa-miR-155-5p hsa-miR-181c-3p hsa-miR-19a-3p hsa-miR-19b-3p hsa-miR-200b-3p hsa-miR-30b-5p hsa-miR-31-3p hsa-miR-31-5p hsa-miR-320c hsa-miR-451a hsa-miR-494-3p hsa-miR-548az-5p hsa-miR-548t-5p hsa-miR-642b-5p hsa-miR-875-3p hsa-miR-96-5p

microRNA set: GDP binding
